Organism: Homo sapiens
Source: Human Phenotype Ontology gene annotations

Genes with this phenotype in their diseases (3):
- COQ2 (coenzyme Q2, polyprenyltransferase): coenzyme Q10 deficiency, primary, 1 (OMIM:607426, 1/1)
- TMEM216 (transmembrane protein 216): retinitis pigmentosa 98 (OMIM:620996, 1/61)
- APTX (aprataxin): coenzyme Q10 deficiency, primary, 1 (OMIM:607426, 1/1)

Phenotype: Right hemiplegia
Identifier: HP:0040293
Synonyms: Hemiplegia (right)
Parent terms: is a Hemiplegia
